# GO0005833 hemoglobin complex

Organism: Homo sapiens
Source: miEAA, miRWalk GO mature

microRNAs (7):
- hsa-miR-24-3p
- hsa-miR-335-5p
- hsa-miR-378a-3p
- hsa-miR-484
- hsa-miR-744-5p
- hsa-miR-92a-3p
- hsa-miR-98-5p
